Organism: Homo sapiens
Source: Probes & Drugs

Targets (9):
- ACOX1 (acyl-CoA oxidase 1): inhibitor; biochemical pActivity 5.98
- CYP2D6 (cytochrome P450 family 2 subfamily D member 6 (gene/pseudogene)): biochemical pActivity 5.92
- CYP3A4 (cytochrome P450 family 3 subfamily A member 4): biochemical pActivity 5.6
- GRK2 (G protein-coupled receptor kinase 2): inhibitor; biochemical pActivity 6.05
- PKN1 (protein kinase N1): inhibitor; biochemical pActivity 5.69
- PRKG1 (protein kinase cGMP-dependent 1): inhibitor; biochemical pActivity 6.08
- PRKX (protein kinase cAMP-dependent X-linked catalytic subunit): inhibitor; biochemical pActivity 6.12
- ROCK1 (Rho associated coiled-coil containing protein kinase 1): inhibitor; biochemical pActivity 6.91; cellular pActivity 8.52
- ROCK2 (Rho associated coiled-coil containing protein kinase 2): inhibitor; biochemical pActivity 6.88

Compound: GSK534913A
